# Relative macrocephaly

Organism: Homo sapiens
Source: DisGeNET, all sources
Class: Congenital Abnormality

Score 0.1 to 0.3 (46):
IGF2 ACAN APC BRAF SERPINH1 DHCR24 FBN1 FH GHR IHH NF1 TONSL NONO POLE RAF1 RIT1 RPL5 SON THRA TRPS1 PCGF2 CUL4B FOXN1 CDK13 HERC1
TRIP11 NRXN3 PTDSS1 ZMPSTE24 APC2 DEAF1 POLR3A OBSL1 ADNP COG4 IFT81 TMCO1 ACER3 SNX14 ARID1B XYLT1 NXN TBL1XR1 ITCH CEP120 DIPK1A

Score below 0.1, mostly text-mined (3):
CDKN1C, HTC2, H19-ICR

UMLS: C1849075
